# fibrodysplasia ossificans progressiva

Organism: Xenopus laevis
Source: Alliance of Genome Resources disease annotations
Evidence codes: IEA electronic annotation

A connective tissue disease that is characterized by progressive ossification of skeletal muscle, fascia, tendons, and ligaments and has material basis in heterozygous mutation in the ACVR1 gene.

Associated genes (2):
- acvr1.L (activin A receptor type 1 L homeolog): implicated via orthology, IEA based on ACVR1 (Hsa)
- acvr1.S (activin A receptor type 1 S homeolog): implicated via orthology, IEA based on ACVR1 (Hsa)

Identifier: DOID:13374
Synonyms: ACVR1-RELATED CONDITION; FOP; myositis ossificans progressiva; progressive myositis ossificans; progressive ossifying myositis; stone man syndrome
Parent terms: is a autosomal dominant disease; is a connective tissue disease
